Organism: Homo sapiens
Source: Enrichr library Rummagene signatures
Set type: gene sets mined from supplementary tables of open-access papers
Resource: https://rummagene.com/

Labelled up (1980):
SNCB, EIF3M, AKR1A1, OGA, GAPVD1, ACSS2, BDH2, SEC31A, DARS1, REEP2, TPI1, PAFAH1B1, SDHB, EIF4G3, VPS29, SEPTIN6, TUFM, EIF2S2, EIF2S3B, UBE2NL, CD9, RPS6, CCNY, TXNDC5, RPLP0,
TIMM9, BCKDHB, PACSIN2, FKBP2, PDXP, MTMR1, HBG1, PYGB, YKT6, CISD1, EEA1, EIF1B, COMT, ATP6V0D1, GDAP1, RPS18, ACAA1, GSTM1, TSC22D1, RANBP1, CADM3, ERH, KIF1A, CTNND1, SCG3,
PTPN23, AGAP3, C1QBP, UCHL3, SHANK3, PSMD11, PTPRF, EIF3L, DNAJA4, SLC3A2, FLOT1, PPP2CB, GMPPB, MYH14, CALM1, APMAP, RHEB, KPNA6, NRXN3, KCNAB2, FAF2, RAP1GAP2, EEF1B2, VCP, CAMKV,
TWF2, GPX4, DPP3, DCTN4, RPL18, DNPH1, UBAP2L, H2AX, GCSH, TRA2B, ADAM22, CZIB, STIP1, ETFA, PPP3R1, GLRX, OSBP, ACADM, ALDOC, CHP1, CTSD, GLO1, SH3GLB1, SULT4A1, ERP44,
PSIP1, CDH2, FN3KRP, NDUFA9, CMPK1, ATP6V1G2, ST13, CORO1A, FBXO2, OGDHL, NANS, CD81, PHGDH, PPP2R5D, TSG101, ADD2, EFTUD2, ATP5F1D, HSPA12A, HNRNPCL4, RPL10A, U2AF2, SYN1, NCS1, AP3B2,
TBCA, EPM2AIP1, CMAS, PFAS, ALDH1B1, ALDH7A1, NCAM1, PRKAR2B, NECTIN1, ATCAY, PURB, PLS3, TCP11L1, ARHGEF9, PTK2B, HADHB, CHMP4BP1, ADGRL3, KATNAL1, RABEP1, RAB1B, SERPINB9, CADPS, AFDN, MAPT,
GNB2, AKR1C1, SND1, FABP5, RPS4X, WDR41, RPLP0P6, H2BC11, TNPO2, SEPTIN5, MTPN, OGT, CD99L2, IGSF21, MATR3, CNTNAP2, AHSA1, HSP90AB3P, AHNAK2, NUDT14, PHF24, PGD, WDR17, ABLIM1, SRC,
SNCG, NUDT5, TUBB4A, DCPH1, ARPC3, NDUFA10, PPP1R9A, GLUD2, AIMP1, NAP1L1, PRDX3, PTGR1, EIF2S1, JPT1, PLXNA4, PPP1R7, PPME1, C3, HBG2, ANXA1, HADHA, RDH11, IQSEC1, SH3BGRL3, EIF3C,
MTX2, NQO2, DDAH1, PIP5K1C, FABP7, NEFL, PRDX1, PTGDS, GRM2, VPS33A, NAPA, CARM1, CPNE1, RELCH, SNX12, GSTP1, MAP1LC3A, GRHPR, SSRP1, SH3GL1, AP2S1, RABGEF1, ACYP2, CRKL, ISOC2,
CLTC, BRK1, ATG3, SNAP25, PCBP2, GNL1, LGALSL, SEPTIN2, XRCC6, ACBD7, LONP1, NEDD8, HSPA8, AAK1, LRRC47, CRK, ANXA2, MAPK1, PABPC1, NUCLEOLIN, CSPG5, ABAT, STOML2, PPP1R12A, UBE2L5,
CRYL1, IMPA1, CHMP5, ITPR1, PRDX2, PFDN5, REEP5, CACYBP, PITPNA, CRYZ, GET3, ATL1, EXOC1, HNRNPC, KIAA0513, RPS12, ZYX, ASS1, PURA, CSNK2A3, DECR1, KPNA4, ACOT7, ELAVL4, ELOC,
TWF1, PPM1A, PRPS1, ADRM1, UPF1, LAMTOR2, COX5A, CUL4A, CAVIN2, TUBB3, PPA1, MAG, GLRX3, HSPA4L, DTNA, PLCG1, ACOT2, DMXL1, VAMP1, ST13P4, HBA1, RPSA2, GAD2, CYRIA, PABPC3,
GAP43, CUL1, SYNCRIP, EMC2, DNAJC6, MT3, HSPD1, LGI1, PPP2R2D, UBA5, CACNB4, ARL6IP5, SCN2B, USP15, NSFL1C, PTPRA, ACTR1A, AK3, RALA, PDE6D, ECHDC1, NDRG1, EPN2, PIP4K2C, PADI2,
BASP1, CCT5, SELENBP1, KIAA1217, HNRNPUL1, SCAI, EIF4H, PLAA, IPO7, TARS1, MYH9, ECI1, NME2P1, CSN1S1, ATP5PO, CDC42BPB, CTTN, ENOPH1, PSPC1, ADD3, TNR, EIF3F, GPM6A, GNB4, WDR1,
RAB5A, KATNB1, DHRS11, AIDA, TPR, ECHS1, SUGT1, MDH2, NME1, NCAM2, TUBB, MTURN, FSD1L, EIPR1, NDUFV1, GNPDA2, FIBP, RHOB, HINT3, MYH10, CLINT1, KTN1, FAHD2B, NDUFS3, PSAP,
GLS, FKBP1C, PTPN11, VPS13C, MCCC2, PIP4K2A, PDE4D, EPB41L3, TRIM3, ATP2B3, MARCKSL1, DYNC1H1, TMLHE, MYL12A, BDH1, LZTFL1, FAM171A2, HEBP1, PGP, EEF1A1P5, GLUD1, EXOC3, DNAJB1, HSP90AB1, ATP5PF,
AARS1, SEPTIN9, PNPO, FKBP4, SYNGR3, SLC30A3, HACL2, MPP1, SNRNP200, SUCLG2, SUCLG1, EXOC4, AK5, NAPRT, CRYZL1, ATXN10, APOC3, PSMC2, HK1, UBE2D3, AHCYL2, AKR7L, HDGFL3, FERMT2, MPP2,
PSMA2, USP7, EFHD2, QDPR, TPD52, PRUNE2, CDK5, GDI1, PAK3, GET4, DCXR, PRRT3, GLRX5, COPS7A, ABRACL, PGLS, SIRT2, SHC3, STK24, GOT1, MDH1, DBI, APPL1, CYCS, ANKMY2,
SLC25A12, BLVRB, CAMK2B, SLC4A4, IARS2, EPN1, RAPGEF2, CRIP2, AP1S1, ELAVL1, CLIC4, EEF1D, VPS45, ADAP1, MGST3, PCSK1N, PFKP, VPS35, PGM2, RRAS, TTLL12, RAP2A, WDR7, LLGL1, MVP,
AK4P3, HAPLN4, TPM3, EVL, OSBPL1A, GPD2, WASF3, TANC2, ACTR3, ARHGAP26, MLF2, RANBP9, NLGN2, KIF2A, NIT2, HSPBP1, SPTB, ITGAV, HSPA5, GANAB, SYAP1, TMEM33, PAK2, CHORDC1, TKFC,
HSPA4, GNG3, CCT7, PIK3R1, DTD1, NME1-NME2, CIRBP, CKM, RAN, SLC1A2, ARHGEF7, SYNE1, AMPH, PGM1, CUL3, VPS25, NUDT21, PLCXD3, C4B_2, BIN1, MAPRE1, ACTR3B, CNTN2, DIP2C, AIP,
DDX6, HDHD2, ATP6V1D, NECAB1, AP1B1, PHAF1, KCNA2, RHOG, TTC1, FGG, HAPLN2, RMDN1, FARP1, APEH, FAH, RAB35, SEPTIN8, PSMD3, OAT, RAB6A, SSBP1, ENPP6, NDUFA5, PSMA3, GABRG2,
NDEL1, PCYOX1, MAP2K4, APOL2, TNC, PPM1H, ADD1, GNA11, CYFIP2, TMOD1, HBB, SFPQ, CDS2, UFL1, IVD, ACSS1, SNX27, PRKCA, DNAJB11, PAK1, PTBP2, RPS5, HINT2, DNM1L, PSMD7,
PPFIA3, PLXNA1, KARS1, TKT, GID8, PYGM, DCLK1, AKR7A2, SEC13, XPNPEP1, EXOC6B, TPPP3, NEGR1, TAF15, LY6H, PFDN6, CASK, HSD17B4, GARS1, RPS24, NTRK2, KYAT3, PSMD10, ATP2B2, TFG,
CLTA, NDUFS7, PSMA4, HNRNPL, SNX2, SLC17A7, UFD1, COA6, CRBN, LAMP1, RAB6D, ACSL3, MAP1B, PFN2, VPS26B, BCAT1, AIMP2, RNPEP, CAP1, SDCBP, ITPKA, RTN3, OCRL, FBXO41, NISCH,
NEFH, ERP29, SEPTIN4, PRKCG, SIRPA, NONO, STK38L, UBA1, HBD, HADH, TBCD, FXYD6, COPS6, VDAC3, PGAM4, YWHAZ, SMARCC2, PDIA6, AP1G1, RAB27B, GATD1, COX5B, IARS1, KIF21A, ATP2A2,
MARCKS, GNAQ, ATP6V1B2, PRKAR2A, CHCHD3, CNPY2, TTC7B, RBBP4, RYR2, SEC14L2, ARHGDIA, PDE1B, GMDS, HEBP2, ARHGEF2, AHCY, YWHAE, SETSIP, MSN, RGS7, HNRNPA3, PRKAR1B, RAB22A, SV2A, FBXL16,
COPS2, XRCC5, GSTM2, NADK2, ATP5F1C, RPA2, MFN2, EMD, PCYOX1L, ARMC1, FAF1, NRAS, FHL1, FKBP8, PDIA3, PSMA5, RIMS3, SYT2, PLCL1, TBCC, HSPH1, IDH2, C2CD2L, SFXN1, BAG5,
CD59, PHACTR1, CLTB, TUBA8, CAMK2G, MCCC1, GLTP, NAMPT, PHYHIPL, WASF1, TXNRD1, PLXNB2, SYNPO, TSLIG3B, PLXNB1, CAPRIN1, DYNC1I2, CCDC6, TRAPPC10, ARHGAP35, SLC2A1, TRAPPC1, ALDOA, LRSAM1, HNRNPA1,
SEC22B, HNRNPR, SET, GSTM5, GSS, HNRNPDL, AHNAK, ABHD10, OPTN, ARPC2, HIBCH, ARPP19, PDHA1, HSDL2, MOG, IGSF8, COPB2, GOT2, ADAM23, EIF5AL1, GRM3, HNRNPK, NUDT4, IDH3A, ANP32CP,
NUTF2, CPNE3, RNH1, TPRG1L, GNAI2, SSB, TECPR1, GNAS, GPD1L, CNTN1, TRIM28, CLSTN1, STRN, FIS1, ACTN1, MAP4, SLC12A2, DMWD, PPA2, DNM1, FAHD2A, VAMP2, PSMD6, PARK7, NUDT2,
CELF2, SCFD1, HINT1, TUBA1B, EIF3J, BPNT1, CPE, ADGRL1, ADAM11, RAB6B, GSK3B, HPCA, PSMC1, SYN3, GDAP1L1, NCDN, VPS11, SMAP2, UQCRFS1P1, PGK1, RAB10, ALDH6A1, NAXD, CBR1, ATP1A3,
TMSB4X, CLIP1, CAT, NFS1, TRAP1, OLA1, PTPRS, DIRAS2, ACAT1, DLAT, GPR158, FARSA, COTL1, SGTA, PTPRZ1, FGF12, MAP1LC3B, PDE2A, CORO1B, DOC2A, GCLC, CUL5, SH3GL3, C2CD5, HSPA2,
MYL6, MARK2, SYNJ1, MBP, TAOK1, MAPK10, DYNLRB1, CKMT1B, GSN, NFASC, CD47, RPL15, ANXA7, NRGN, SH3BGRL, CTPS1, MCTS1, SPARCL1, CPLX2, MBLAC2, PRKAA2, DPP10, PA2G4, ARL15, SCOC,
ARCN1, NAGK, OMG, UNC13A, RPS17, PEX19, ABI1, PCP4, AVL9, STX12, COQ9, KPNA3, RAB3C, HP, SDHA, LASP1, CORO2B, MTFR1L, SHANK2, ENDOD1, LINGO1, PTPRD, PPP2R2A, EIF3CL, S100B,
GABRB2, FMN2, SRCIN1, PPP1CB, NDRG4, CTBP1, RPS7, PPP3CB, FLOT2, RGS6, ACTR1B, UCHL1, PLD3, RPS2, IDH1, NBEA, CFL2, CAPN1, GRIPAP1, ERC2, FH, INPP1, UBA6, SRGAP3, SKP1,
EEF1G, EIF3A, AHCYL1, SORD, NIPSNAP1, SYT12, CAPNS1, CDV3, LAMP2, ARF6, DKK3, GSR, RUVBL2, ACYP1, PSMB4, YWHAB, STXBP3, OXCT1, CNN3, NUDCD2, C4A, MTOR, SCARB2, A2M, PSMD14,
BCAN, COMMD3, CADM4, GABBR1, APP, BCAS3, DPYSL5, AP2B1, CCT4, HMOX2, UQCRC1, SERPINB6, CYRIB, RAC1, YWHAH, PCCA, RAP1GAP, UQCRFS1, CA2, CAST, HNRNPU, SCN2A, P4HB, COPS5, HNRNPA2B1,
HNRNPA1L2, GPR37L1, SUB1, RAPGEF4, CST3, STX1B, THY1, GUK1, PDCD6, HSP90B2P, ME3, NRCAM, GMPS, AGRN, DCAF7, MAPRE2, THOP1, GAS7, NDUFS6, TUBA4A, CSNK2B, SGIP1, EPRS1, RCN1, SYT7,
RPSA, IMMT, PTGES2, APOL1, VAT1L, AKAP5, KIF5C, ABLIM2, MAPK8IP3, RUFY3, EIF2AK2, SNX4, SHTN1, NDUFS2, PSMD2, ENO1, HNRNPH2, NAE1, CSTB, PFKFB2, ASAP1, PRMT5, SCAMP3, ARF5, TIMM44,
CSRP1, COPS8, VARS1, CNDP2, COX6B1, CACNA2D3, PRKRA, NUDT3, PFDN4, ATG7, AP3S1, UBL4A, PRMT1, DDX1, HNRNPA1L3, TOM1, ST13P5, CALU, AMPD2, TRIO, HNRNPCL1, DDTL, CAND1, GABARAPL2, ASRGL1,
GART, HNRNPH3, PC, CADPS2, ETF1, NECAB2, CBX1, PAM, SCG5, PFDN2, RIMBP2, HPX, KIF5B, TOMM70, DCTN5, ERI3, NSF, TP53BP1, EZR, DCUN1D1, LAP3, PDAP1, PDHB, SNCA, VGF,
RABGAP1, MGLL, FLNA, PGRMC1, GAPDH, CASKIN1, KBTBD11, PEPD, ACTB, RIDA, RBMX, ACTR2, PCLO, RPS21, IST1, HAPLN1, CLPB, SNAP91, GDI2, ANXA2P2, TXNL1, SLC1A4, ATOX1, SYNGR1, HSD17B12,
SRP68, TF, PDCD5, PITPNB, RASGRF2, PPID, PPIA, CAPG, PANK4, NDRG2, TJP1, SLC8A2, PLCB1, MADD, COXFA4, GLUL, RPS10, GSTM3, RBM39, DHRS7, CAPN2, UBE2O, CTNNA2, PDPK2P, EPS15L1,
PRKAR1A, SORT1, STAM, OTUB1, ICAM5, EHD3, ACAD8, RPS27A, SNX6, DIABLO, MACROH2A1, PSME2, ALAD, RAB11FIP5, EIF5, ACADS, NPY, PRKDC, GSK3A, EXOC8, LRRC57, VPS18, EIF4G1, EXOC2, PCCB,
PRKCSH, LSAMP, RAB14, MAP2K2, CAMK4, TPT1P8, ATP1A1, KLC2, GLOD4, VPS13A, CANX, PIN1, VAPA, PHYHIP, MYO5A, VIM, CPLX1, HEPACAM, CAMK1D, DUT, NAXE, VCAN, RPL30, EIF5A, ILF2,
SPTBN2, SLC1A3, EIF3B, SRP72, VCPIP1, PICALM, GNB1, PCYT2, TACC1, PSMB1, RTRAF, PIK3R4, GPM6B, METAP2, HPRT1, HIBADH, PDE1A, HARS1, TBC1D24, EIF4G2, DHX9, COPA, PPP2R5B, MPI, CDC37,
CD200, RDX, AKR1C3, CNP, SNTA1, PAICS, DNAJC5, RAB1C, LSM2, VPS50, VAC14, WDFY1, USO1, NDUFS1, PSMC3, FABP3, PSMD8, NCK2, ACIN1, ARL3, RABGGTA, HOMER1, TBCB, ASTN1, PSMB6,
PSMD13, TPD52L2, PHB2, HTT, USP5, SGTB, MAP1S, DYNLL1, NRXN1, SUCLA2, LIN7A, DGLUCY, CSNK2A1, CARS1, SEC24C, SPTBN1, EML2, TALDO1, SERPINB1, PRDX6, TUBB4B, KIF3A, NDRG3, CNTNAP1, GCA,
RBSN, VDAC1, ATIC, PALM, RAB3A, CALB2, CAPN5, ACOT13, ICA1, KCTD16, HSP90B1, NRBP1, VBP1, NDUFA6, STXBP1, SRI, CAPZB, ATP5PD, HRAS, ITSN1, WDR26, EIF6, ACLY, COX7A2, CA1,
DNM3, SRSF1, ARF4, ROCK2, COPB1, LRP1, GDA, DPYSL4, NENF, PKM, STRN3, PLCD1, API5, CYB5B, LGALS1, HGS, RAP2B, ATP1B2, SPTAN1, ALDH1L1, LIMCH1, FBXL18, SLC8A1, DNAJA3, KYAT1,
L1CAM, CPNE5, PRKCE, GMFB, MTMR2, SEPTIN3, ASAH1, DDX3X, CORO1C, CHGA, RPA3, PTGES3, CALCOCO1, NCALD, CKB, PCBP1, SNX1, CCAR2, NT5C2, MYO18A, NUMBL, ARPC4, TCP1, GPS1, RACK1,
DCTN2, HUWE1, SCG2, NAPB, FSD1, CTNND2, CC2D1A, SCCPDH, LGALS3, PPP2R5E, ADSS2, GORASP2, CSDE1, NDUFAB1, RPL27A, ARF3, AGL, ATP2B4, GSPT1, WARS1, ALCAM, EEF1A1, STMN1, DLG3, RPS16,
PSME1, STXBP5L, TSN, AKR1C4, USP14, DIP2B, FMNL2, NTM, CCT6A, TBC1D17, TPM1, MIF, RTCB, PFDN1, CRYAB, MTAP, PSMB5, NIT1, DLG2, LGALS3BP, PEBP1, OXSR1, LANCL2, CLU, PGAM1,
SF3B3, CAB39L, TNPO3, FYN, ACAT2, ROGDI, EXOC7, PAFAH1B3, GSTO1, DCLK2, DCTN3, FUS, PCMT1, DDAH2, TOLLIP, SMAP1, ACAA2, AK1, RPL3, PEA15, ATP6V0A1, DST, ECH1, RPL5, MTHFD1,
SRR, CAMKK1, HMGB1, RASAL1, PLP1, PACSIN1, RPLP2, KLC1, CYB5R3, EPB41, EPB41L2, H2AC20, ANK3, SH3GL2, MAPK3, ACTR10, ME1, OPCML, TRAPPC2, VPS26A, RAB6C, SACM1L, AKR1B1, ARHGAP1, ALDH2,
NCOA7, INA, PSMA6, ATP1A2, SRSF7, HOOK3, CALB1, NGEF, MAP7D1, PPP6C, NPTN, NPEPPS, LHPP, CAMK1, H2BC13, NCAN, COASY, GFAP, ATP5F1A, MAT2A, PRKACB, RARS1, GGCT, UBR4, CHL1,
PPP1CC, WNK2, KIF3B, RAB7A, SRM, MAGI2, ANXA5, DNAJA2, MAP6, PAFAH1B2, RAB21, SH3GLB2, MAP1A, GUCY1B1, CALR, CCT2, PPIB, PSMA7, LDHA, PPP2R1A, COPS3, TMOD2, ETFB, H1-4, PLCL2,
NCKIPSD, AGFG1, PRPSAP2, CASTOR2, GPI, ADAR, APOD, AP2M1, COX7A2P2, INF2, VCL, COPE, ERMN, MACF1, SNRPD3, SAR1A, HSPA1A, SVIP, TRIM2, RPS3, PSD3, STOM, HPCAL1, ARFIP2, CPNE4,
DMTN, ARPC5L, CACNA2D1, RPS11, HNRNPA0, TUBB2B, CAMSAP2, MAP2, LAMTOR5, TXN, NEFM, TUBB2A, KPNB1, PLIN3, GAMT, ATP6V1C1, NCKAP1, ESD, PREPL, ISOC1, ATPAF1, GNB5, PPIL3, LMO7, ELAVL2,
STRAP, PDPK1, MINK1, RPL22, CFL1, SNX30, NAPG, VAPB, CTSB, HNRNPM, SLC4A10, UBQLN2, AP3M2, TIPRL, TPP1, CAPZA1, ISCU, YARS1, GNG4, WDR47, SNX17, RAB1A, KHSRP, S100A13, ERO1A,
IDH3B, FKBP1A, NEBL, SERPINI1, DDX17, ATP6V1E1, ALDH9A1, TLN2, ARRB1, HYCC2, BCL2L13, DDT, HSP90AA1, DYNC1LI1, CAMK2D, HSPA9, NCEH1, CUTA, DDB1, RCN2, PPP3CA, DGKB, ATP6V1F, EPB41L1, CHMP6,
RHOA, MTX3, CLIP2, PDIA4, LGI3, TPM4, VSNL1, PRNP, SOD1, BSN, TAGLN3, SFXN3, CAP2, TIAM2, DLG1, NOVA1, TRIM36, PAIP1, LCMT1, RPL18A, RPL7, APOA1, HNRNPUL2, CSE1L, PPM1F,
GFUS, TXNDC17, CUL2, SPART, CTNNB1, PSMC4, DPP6, PSAT1, FGB, VPS52, NPM1, ATG4B, ALDH1A1, CARMIL2, TSLIG3A, HMGCS1, WDR37, ARFGAP1, CSNK2A2, COPG1, ADH5, ACADSB, TARDBP, GJA1, AUH,
PSMD1, BLVRA, ARFGEF2, CHGB, TIMM8A, KRT1, SOD2, MTCL3, RPLP1, CDH13, CADM1, RPS8, TPPP, RAB2A, ACTN2, AASDHPPT, VPS16, GBA2, ATP8A1, NDUFS8, PRCP, AQP4, MEAK7, SNX5, VPS4A,
ARL8B, BRSK1, NME2, EPDR1, PTPA, DMXL2, AP1M1, GNG2, MOB4, ANK1, DCTN1, PPFIA2, SBF1, AKAP12, EHD1, PRDX5, ANKS1B, NMT1, ARHGEF11, RASA1, PFKL, PREP, UGP2, ESYT1, RAB4A,
NUDC, PDCD6IP, DLD, NDUFV2, HSPB1, CNRIP1, UBE2L3, STX1A, HAGH, DYNC1I1, PFKM, EEF2, ATP9A, STK39, GRB2, PPP1R9B, CRMP1, CPNE6, CCT8, BCLAF1, PTK2, RAB5B, PCDH1, GAA, SLC2A14,
RAB3GAP2, TNPO1, NIF3L1, UQCRC2, DPYSL2, CAPZA2, BAG6, KCTD12, SYN2, SYT1, APOE, PLPBP, ALDH4A1, SLC25A3, CAMK2A, ATP6V1A, DPYSL3, AKT3, XPO1, DSTN, TIMM13, RPL12, CHMP4B, ANXA6, FXYD6P3,
SARS1, EEF1A2, STK32C, MARS1, FAHD1, BSG, RAB3GAP1, PRKAG1, MYL12B, LAMTOR3, RPH3A, CAB39, XPO7, WIPI2, ABI2, RTCA, RABL6, SV2B, STAT1, ACOT1, MROH1, UBE2N, MOCS2, HPCAL4, OCIAD1,
WDR44, CEP170B, PPM1E, DNAJB2, F3, DNAJA1, ANXA11, PRPSAP1, WBP2, VPS51, CADM2, PRKCB, ANP32A, ACADVL, UBE2M, ATP2B1, ESYT2, SCRN1, LMNA, IDH3G, COPS4, OPA1, CASTOR3P, AKR1C2, ATP6V1H,
SH3BGRL2, PRKACA, IPO5, PRXL2A, GNPDA1, DLGAP1, CCT3, TPT1, ACSBG1, SEC23A, YWHAQ, CRAT, SLC12A5, TRA2A, NIPSNAP2, NARS1, ELP1, HBA2, WDR48, ATP5MF, PIP4K2B, SKIC8, ACTC1, APRT, LTA4H,
PITHD1, EIF4A2, AIFM1, GRK2, TPP2, ADAM10, STXBP5, NEDD4L, PSMC6, WASL, NECAP1, USP46, ACP1, CRYM, RAB23, PPP5C, SLC2A3, SLC6A17, AP2A1, PNP, MYADM, HPR, PTPRN, PRRT2, EIF3E,
DLG4, SEPTIN11, ACSL6, MRAS, AP3D1, RPS6KA2, PSMD5, AP2A2, ILF3, CAMKK2, NUDCD3, RAB5C, GPC1, ARL2, HSP90AA4P, RPL4, NDUFA2, LDHB, SLC25A4, ANK2, MAT2B, HYOU1, ELOB, C4B, AK4,
PSMC5, YWHAG, UBXN6, PNMA8B, MBOAT7, GNA13, MESD, G6PD, PFN1, LMNB2, SORBS1, RUVBL1, DUSP3, RAB11B, EPHA4, DNAJB4, VAT1, PTRHD1, PLEC, OSTF1, CLVS2, VDAC2, CDC42, RPL6, NHERF1,
ANKFY1, PEF1, ENO2, PI4KA, DYNLT3, SCAMP1, UGGT1, RAB18, NUCB1, SNX3, FN3K, PRXL2B, VTA1, ACO1, CKAP5, GUCY1A2, INPP4A, USP9X, PHB1, TSFM, PSMA1, STUB1, FGA, MAP2K1, SYP,
S100A1, SLC6A1, SH3KBP1, AKR7A3, GNAO1, LANCL1, ARHGAP44, ATP1B1, INPP5A, DDX39B, GNAI1, HNRNPCL2, ABR, ACO2, RPL9, PSMB3, CIT, DBN1, GNAZ, STX7, GRIA2, EIF2S3, FDPS, CKMT1A, DLST,
LIN7C, TMX4, CA4, ACTN4, G3BP2, MAOB, RANGAP1, HNRNPH1, FASN, BRAF, CS, ME2, UBA3, DDX5, PSMB2, GATM, PSMD12, GNG7, SPTBN4, RAP1GDS1, PPT1, PACS1, PPP1R1B, ALB, HSBP1,
SYNGAP1, DYNC1LI2, NPLOC4, FARSB, HNRNPD, DBNL, WDR13, MMAB, OGDH, TOM1L2, PGM2L1, DYNLL2, SLK, MAP1LC3B2, RTN4, TUBA1A, CYFIP1, PHPT1, TAGLN2, NACA, TLN1, NRBP2, RBP1, RAB4B, PEX5L,
PPP1R21, SEPTIN7, ATP5F1B, ARFGEF3, PSMD4, NPTX1, GPHN, CDC42EP4, MAPRE3, OLFM1, NAP1L4, SMS, RAD23B, HSD17B10, PDXK, FSCN1, RTN1, BAIAP2, ARPC1A, FABP5P3, UBE2K, ANXA3, UBXN1, ALDH5A1, GIT1,
LRRC40, HSPE1, PRPF19, CLASP2, OXR1

Set: PMC10328077-EMBR-24-e56467-s012.xlsx-biopsy In Vivo MS data-Dataset EV3 List Of All Proteins Showing Up- Or Downregulation Between apoE43 44 And apoE33 22 Genotyped Biopsy Samples Related To Fig 6A
Study: PMC10328077
